Organism: Gallus gallus
Source: miEAA, miRBase Seed family mature

microRNAs (2):
gga-miR-103-2-5p, gga-miR-107-5p

microRNA set: GCUUCUU
